GO term: basal cortex
Species: Rattus norvegicus
Database: Gene Ontology annotations
Description: The region that lies just beneath the plasma membrane on the basal edge of a cell.
Identifier: GO:0045180
Parent terms: is a cell cortex region; part of basal part of cell
Aspect: cellular component
Evidence codes: IBA biological aspect of ancestor; IDA direct assay; IEA electronic annotation; ISO sequence orthology

Genes annotated directly (6):
- Mark2 (microtubule affinity regulating kinase 2): located in, ISO
- Gck (glucokinase): located in, IDA PMID:10071239
- Phldb2 (pleckstrin homology-like domain, family B, member 2): is active in, IBA | located in, IEA; ISO
- Phldb1 (pleckstrin homology-like domain, family B, member 1): is active in, IBA | located in, ISO
- Clasp1 (cytoplasmic linker associated protein 1): located in, ISO
- Clasp2 (cytoplasmic linker associated protein 2): is active in, IBA | located in, ISO
